Myotis horsfieldii: curated Gene Ontology annotations
Source: UniProt-GOA
Evidence codes: ISS sequence or structural similarity

mitochondrial inner membrane (cellular component, GO:0005743)
- MT-CYB (Cytochrome b): located in, ISS
